GO term: septin ring assembly
Species: Candida tropicalis MYA-3404
Database: Gene Ontology annotations
Description: The aggregation, arrangement and bonding together of septins and associated proteins to form an organized structure resembling a ring at the cell cortex.
Identifier: GO:0000921
Parent terms: is a septin ring organization; is a protein-containing complex assembly; is a membraneless organelle assembly
Aspect: biological process
Evidence codes: IEA electronic annotation

Genes annotated directly: acts upstream of or within, IEA (4):
GIN4, CDC10, CDC12, CDC11
